LNX1-AS2
Homo sapiens, Enrichr library lncHUB lncRNA Co-Expression

Set type: genes whose expression correlates most with the named gene across public RNA-seq samples
Resource: https://amp.pharm.mssm.edu/lnchub/

Genes (100):
ABHD11, AMFR, ANKEF1, AP1AR, AP1M2, ARFIP1, ARHGAP8, ARRDC1, ATP5F1C, ATP6V1B1, B3GNT3, BSND, BSPRY, C1GALT1C1, C1orf210, C2orf15, C4orf33, C4orf36, CA12, CASP6, CD46, CDS1, CHMP4B, CHMP4C, CLCNKA,
CLDN4, CLDN7, CNKSR1, COG7, CRB3, DLG3, DUSP15, ELF3, EPCAM, EPN3, ERP27, ESRP1, FAAH2, FANCF, GDE1, GGT6, GSTO2, HDHD3, HEPACAM2, HSD11B2, ICA1, ILDR1, KCNQ1, KDF1, KIF13B,
KIF16B, KRTCAP3, LLGL2, LNX1, MANSC1, MARVELD3, MISP3, MUC20, MYO5B, NSUN7, NUP62CL, NUPR2, OVOL2, PCDH1, PEX7, PNPLA4, PPA2, PPDPF, PPP1R36, PRR13, PRR15L, PRR5-ARHGAP8, PRRG2, PRSS8, PTPN3,
RAB19, RAB25, RBM47, SCNN1A, SLC52A3, SMIM22, SPINT1, ST14, STRBP, SUMF1, SVIP, SVOPL, TFCP2L1, TJP3, TMBIM6, TMC4, TMEM106C, TMEM61, TSPAN15, VAV3, ZDHHC23, ZDHHC3, ZNF468, ZNF816, ZNF823
